Disease: Variegate porphyria
Species: Homo sapiens
Database: Orphanet rare diseases and associated genes
Description: A rare acute hepatic porphyria characterized by neurovisceral attacks and/or skin lesions.
Identifier: ORPHA:79473
Parent terms: is a Acute hepatic porphyria

Associated genes (1):
- PPOX (protoporphyrinogen oxidase): disease-causing germline mutation(s), PMID:23409300
